# regulation of ruffle assembly

Organism: Dictyostelium discoideum
Source: Gene Ontology annotations
Aspect: biological process
Evidence codes: IMP mutant phenotype

Any process that modulates the frequency, rate or extent of ruffle assembly.

Genes annotated directly (2):
- pikA (phosphatidylinositol-4,5-diphosphate 3-kinase): acts upstream of or within, IMP PMID:23843627
- pikB (phosphatidylinositol-4,5-diphosphate 3-kinase): acts upstream of or within, IMP PMID:23843627

Identifier: GO:1900027
Synonyms: regulation of membrane ruffle formation; regulation of membrane ruffling
Parent terms: is a regulation of plasma membrane bounded cell projection assembly
Regulates: regulates ruffle assembly
